Organism: Arabidopsis thaliana
Source: Gene Ontology annotations
Aspect: molecular function
Evidence codes: IEA electronic annotation

Genes annotated directly (1):
- AT3G26380 (Melibiase family protein): enables, IEA

Further genes annotated to more specific terms (26):
AGAL1 AGAL2 AT1G13130 AT2G04060 AT2G16730 AT3G49880 AT3G54440 AT3G56310 AT5G67540 BGAL1 BGAL10 BGAL11 BGAL12 BGAL14 BGAL15 BGAL16 BGAL17 BGAL2 BGAL3 BGAL4 BGAL5 BGAL7 BGAL8 BGAL9 MUM2
SIP2

GO term: galactosidase activity
Catalysis of the hydrolysis of galactosyl compounds, substances containing a group derived from a cyclic form of galactose or a galactose derivative.
Identifier: GO:0015925
Parent terms: is a hydrolase activity, hydrolyzing O-glycosyl compounds
Child terms with annotated genes: alpha-galactosidase activity (5); beta-galactosidase activity (22)
